# lactic acid secretion

Organism: Rattus norvegicus
Source: Gene Ontology annotations
Aspect: biological process
Evidence codes: IMP mutant phenotype

The controlled release of lactic acid, 2-hydroxypropanoic acid, by a cell or a tissue.

Genes annotated directly (3):
- Acacb (acetyl-CoA carboxylase beta): involved in, IMP PMID:31709908
- Myc (MYC proto-oncogene, bHLH transcription factor): involved in, IMP PMID:22842522
- Slc25a12 (solute carrier family 25 member 12): involved in, IMP PMID:19764902

Identifier: GO:0046722
Synonyms: lactate secretion
Parent terms: is a plasma membrane lactate transport; is a acid secretion
